Disease: Gastrointestinal lymphoma
Species: Homo sapiens
Database: DisGeNET, all sources
UMLS: C0740372
Class: Neoplastic Process

Score below 0.1, mostly text-mined (8):
BIRC3, IGH, MYC, NBN, P4HB, MALT1, MAP3K20, NLRP2
